ENSA
Homo sapiens, miEAA, miRTarBase mature

microRNAs (43):
- hsa-miR-6778-3p
- hsa-miR-371b-5p
- hsa-miR-877-3p
- hsa-miR-8079
- hsa-miR-6791-3p
- hsa-miR-5584-5p
- hsa-miR-1307-3p
- hsa-miR-212-5p
- hsa-miR-378a-5p
- hsa-miR-6836-3p
- hsa-miR-4284
- hsa-miR-1245a
- hsa-miR-6077
- hsa-miR-6790-3p
- hsa-miR-6873-5p
- hsa-miR-1304-3p
- hsa-miR-616-5p
- hsa-miR-6848-3p
- hsa-miR-6890-3p
- hsa-miR-640
- hsa-miR-6813-3p
- hsa-miR-6821-3p
- hsa-miR-4638-5p
- hsa-miR-371a-5p
- hsa-miR-5001-3p
- hsa-miR-372-5p
- hsa-miR-373-5p
- hsa-miR-873-3p
- hsa-miR-3663-5p
- hsa-miR-6741-3p
- hsa-miR-6829-3p
- hsa-let-7e-5p
- hsa-miR-6843-3p
- hsa-miR-1224-3p
- hsa-miR-4463
- hsa-miR-4428
- hsa-miR-6124
- hsa-miR-4757-5p
- hsa-miR-7-5p
- hsa-miR-6878-3p
- hsa-miR-6513-3p
- hsa-miR-6744-3p
- hsa-miR-4668-5p
